# OLIG2 (oligodendrocyte transcription factor 2)

Organism: Homo sapiens
Source: ChEA3 tissue library, lung
Content: genes co-expressed with the factor in samples of this tissue

Co-expressed genes (300):
TRPM5, RGS13, CBLN2, GNAT3, TAS1R3, TAS2R38, TAS2R42, IGHVII-60-1, IGSF21, POU2AF2, RP11-434C1.4, DMRT2, MSTN, CHAT, ASCL2, HOXC5, ESPN, OLIG1, FOXI1, EMILIN3, BMX, IRAG2, PLEKHG5, HEPACAM2, TAS2R8,
NMU, RBM38, GAL, GNG13, UBE2QL1, AVIL, NKX2-4, KCNQ4, ANKRD63, ABCC8, OGDHL, RP11-834C11.12, POU2F3, RP11-640N20.6, CLPSL2, TNFRSF25, PRDM13, RASSF6, GPC2, B4GALNT4, SLC6A10P, KCNIP4, RCOR2, MTMR2, KCNB2,
KIF1A, TMEM74, TAS2R10, HMX2, KCNH2, PELI2, CBS, HOXD13, ANO7, ARNT2, SEC14L1, APOBEC1, PRB2, TUBB2B, KCNH3, SEPTIN3, H2BW1, YWHABP1, RP1-302G2.5, ABCB10P1, PCDHB5, LZTS1, HMX3, SCRT2, CPLX3,
SH2D6, EPOP, NCAN, CAMKV, PSD2, PARP1, TBX1, CACNA1B, ISM2, XKR7, SRCIN1, HPCA, ATAD2, DPYSL5, COL27A1, NCAM1, KCNJ4, SLC18A3, MARCKSL1, RP11-83M16.4, AC152010.1, HDAC2, LRRN2, COL11A2, ADAMTS3,
PIMREG, HTR3E, HES6, CTNNA2, FEZF1, CDH22, SLC8A2, DDN, CDK5R2, ESPNP, ANKRD13B, KCNC1, PDZD4, TMEM132D, SYNDIG1, MTCO2P12, HOXD3, SOBP, FAM43B, RP11-555K2.2, DRD2, ZFP42, PRAME, AASDHPPT, NXPH4,
RSPO4, DUX4L27, DCAF12L2, SLIT1, NHLH1, KCNA2, ADD2, CRMP1, RAD21, DDX55P1, ZCCHC12, PLEKHG4, POU4F1, ACAP3, AZGP1P1, ARHGEF19, DSCC1, CCDC92B, HOXC9, FECH, HOXD9, RIMBP2, PODXL2, SULT4A1, IL17RB,
HOXC4, HS6ST3, NOC2L, RTN4R, DLL3, ATG5, RAC3, PROX1, CDH4, ADGRB2, HOXC10, ZNF74, HMGB1P1, UBTF, FAM222A, GID8, CHN2, SLC29A1, SPSB4, RGS21, COL9A3, PPM1E, RP4-604G5.3, GRM2, MYBPC2,
RP11-635O16.1, MYT1, SKOR1, ILF3, SCRT1, SRPK1, SEMA6C, MPP2, RAB39A, SCML2, BX842568.2, PDCL2, CCDC188, CENPV, CERS6, RHBDL3, ATP1A3, MYC, HOXA10, THAP12, NTN3, TXNL4A, GAL3ST3, PPP1R17, DLGAP3,
HLA-DPB2, RIPPLY2, UCKL1, GJC3, MYOD1, LIG1, ANP32E, LRRC14B, MEX3A, PDE2A, RBFA, APBA2, HMGN5, AC245015.1, PDSS2, TEX14BP, PLCB2, BRSK2, RASD2, NOXO1, NKAIN1, RP4-595K12.2, WSCD1, BTBD17, MTSS1,
SIX2, FBXO41, TDG, NUDCD1, KIF5A, NEFH, NUP160, LSM14B, NRTN, POU3F2, XPO5, KLHL29, TLCD3B, ATAD3A, NEUROD6, KDM1A, STMN3, FNDC5, MSH2, TCF15, SYP, STYK1, TMEM121B, CCDC177, CBFA2T2,
TFDP1, CRHR1, MAPK8IP2, GRIK5, KCNQ2, MCM3, TCAM1P, TESMIN, DGKZ, DUS1L, KCNH1, ACTL6B, E2F3, BRME1, HRH3, RP11-434C1.5, TSPOAP1, ADORA1, SBK1, EN2, CRHR2, DLAT, TBX20, OR5BH1P, PHF14,
RP11-1109M24.7, TMEM178B, CRABP1, DLL1, RIMS4, TAF4, DGKI, LRRC56, TMPRSS5, HPDL, SNRNP200, FBXL6, NUCLEOLIN, RPRM, SOWAHA, NRXN3, OVOL3, TEDC2, CBX2, KIFC1, STMN1, BCL2, SRPK3, RHOU, RIC8B
